regulation of T cell proliferation (GO:0042129)
Mus musculus, miEAA, GO Annotations indirect mature

microRNAs (45):
- mmu-miR-10a-5p
- mmu-miR-10b-5p
- mmu-miR-1195
- mmu-miR-1199-5p
- mmu-miR-127-3p
- mmu-miR-151-5p
- mmu-miR-155-5p
- mmu-miR-15a-5p
- mmu-miR-181a-5p
- mmu-miR-185-5p
- mmu-miR-1927
- mmu-miR-1941-5p
- mmu-miR-200a-3p
- mmu-miR-203-5p
- mmu-miR-205-5p
- mmu-miR-26a-5p
- mmu-miR-290a-5p
- mmu-miR-292a-5p
- mmu-miR-297a-5p
- mmu-miR-298-5p
- mmu-miR-3069-3p
- mmu-miR-3084-3p
- mmu-miR-3089-5p
- mmu-miR-3095-3p
- mmu-miR-3102-3p
- mmu-miR-324-3p
- mmu-miR-339-5p
- mmu-miR-340-5p
- mmu-miR-34a-5p
- mmu-miR-34b-5p
- mmu-miR-34c-5p
- mmu-miR-377-3p
- mmu-miR-378a-3p
- mmu-miR-425-5p
- mmu-miR-434-3p
- mmu-miR-5135
- mmu-miR-665-3p
- mmu-miR-680
- mmu-miR-690
- mmu-miR-706
- mmu-miR-709
- mmu-miR-712-5p
- mmu-miR-758-3p
- mmu-miR-804
- mmu-miR-9-5p
